Organism: Mus musculus
Source: miEAA, TransmiR Transcription factors precursor

microRNAs (2):
- mmu-mir-6978
- mmu-mir-6236

microRNA set: Klf6
